Relations of Homo sapiens ADCY10 in curated interaction databases, through Pathway Commons

ADCY10 interacts with HNF1A (BIND) [PMID 14988562]; HNF4A (BIND) [PMID 14988562]; PTGIR (HPRD) [PMID 10446129]; RECQL4 (BioGRID) [PMID 29229926]; SSTR5 (HPRD) [PMID 9694905]; TPR (IntAct/BioGRID) [PMID 30021884]; ZNF692 (BioGRID) [PMID 33961781].